Organism: Homo sapiens
Source: Harmonizome dataset Phosphosite Textmining Biological Term Annotations
Set type: biological term
Association: protein-biological term associations by occurrence of biological term in abstracts of publications describing phosphosite on protein
Measurement: association by text-mining

Genes (162):
ABL2, ACACA, ACADVL, AKT1, ALOX5, ANKRD2, ATF2, ATM, ATP1A1, BAD, BAG6, BCAR1, BCL2L1, BRCA1, C5AR1, CAMK2A, CAT, CDK1, CDK5, CEBPB, CFL1, CFLAR, CHEK1, CILK1, COX5A,
COX5B, COX7C, CREB1, CRK, CRMP1, CRYAB, CTTN, CYBA, DAXX, DGKK, DNM1L, DUOX1, EGFR, EIF4E, EIF4EBP1, ELAVL1, ERCC6, FEN1, FES, FHIT, FOXO1, FOXO4, FYN, GAP43, GATA4,
GCH1, GDPD5, GSK3B, GUCY1B1, H2AX, H2BC3, H3C1, HK2, HNF4A, HNRNPC, HSPB1, INSR, IRS1, JAK1, JAK2, JUN, JUND, KCND3, KEAP1, LATS1, LCK, LPO, LRRK2, LYN, MAP2K3,
MAP2K4, MAP2K6, MAP3K5, MAPK1, MAPK10, MAPK14, MAPK15, MAPK3, MAPK7, MAPK8, MAPT, MBP, MCL1, MET, MKNK1, MOB1B, MT-CO2, MYC, MYL9, NCF1, NCF4, NFE2L2, NFKBIA, NOS1, NOS3,
NOXA1, OCLN, OPRM1, PAK1, PAK2, PBK, PDGFRB, PDPK1, PECAM1, PIN1, PIP5K1B, PKN1, PLA2G4A, PLCG2, POLR2A, PPP2CA, PRDX1, PRKAA1, PRKAA2, PRKCA, PRKCB, PRKCD, PRKCZ, PRKD1, PTK2,
PTK2B, PTPRA, PXN, RARA, RB1, REL, RELA, RPS6, RPS6KA1, RPS6KB1, RPTOR, SGK1, SH3BP4, SHC1, SLC25A4, SNCA, SOD2, SP1, SRC, STAR, STAT1, STAT3, STK11, STK3, STK38,
STK4, STRAP, TAGLN, TARDBP, TERT, TNNI3, TP53, TPM1, TSC2, TXN, VASP, YWHAZ

Gene set: hydrogen-peroxide
